# unfertilized oocytes laid

Organism: Caenorhabditis elegans
Source: WormBase phenotype annotations

Animals lay inactivated oocytes. In C elegans this may be due to perturbations that eliminate spermatogenesis or result in the production of defective sperm.

Genes whose perturbation gives this phenotype (39):
- hpl-2 (Chromobox protein homolog hpl-2): (allele) WBPaper00038257
- rsp-2 (putative splicing factor, arginine/serine-rich 2): (RNAi) WBPaper00005023; (RNAi) WBPaper00004261
- spe-4 (Presenilin spe-4): (allele) WBPaper00001075; (allele) WBPaper00001612
- cdr-1 (CaDmium Responsive): (allele) WBPaper00041036
- spe-13: (allele) WBPaper00001075
- spe-48 (UBA domain-containing protein): (allele) WBPaper00001075
- fer-1 (C2 domain-containing protein;Sperm vesicle fusion protein fer-1): (allele) WBPaper00000495; (allele) WBPaper00001075
- K01G5.13: (allele) WBPaper00038257
- F43G9.15 (ncRNA): (allele) WBPaper00001075
- ego-3: (allele) WB:WBVar00094614
- rsp-6 (putative splicing factor, arginine/serine-rich 6): (RNAi) WBPaper00005023
- spe-5 (V-type proton ATPase subunit B 2): (allele) WBPaper00001075
- rsp-4 (putative splicing factor, arginine/serine-rich 4): (RNAi) WBPaper00005023
- mtl-2 (Metallothionein-2): (allele) WBPaper00041036
- eri-3 (Reverse transcriptase domain-containing protein): (allele) WBPaper00001075
- rsp-3 (putative splicing factor, arginine/serine-rich 3): (RNAi) WBPaper00005023
- let-60 (Ras protein let-60): (allele) WBPaper00002811
- C17D12.19: (allele) WBPaper00001075
- spe-9 (Sperm transmembrane protein 9): (allele) WBPaper00001075
- elt-1 (GATA-type domain-containing protein;Transcription factor elt-1): (RNAi) WBPaper00034714
- mtl-1 (Metallothionein-1): (allele) WBPaper00041036
- spe-49 (Dendritic cell-specific transmembrane protein-like domain-containing protein): (allele) WBPaper00001474
- spe-15 (Myosin VI cargo binding domain-containing protein;Myosin motor domain-containing protein): (allele) WBPaper00001075
- spe-12 (uncharacterized protein): (allele) WBPaper00001075
- rsp-5 (putative splicing factor, arginine/serine-rich 5): (RNAi) WBPaper00005023
- hlh-25 (Helix-loop-helix protein 25): (allele) WBPaper00048624
- spe-10 (Palmitoyltransferase spe-10): (allele) WBPaper00001075
- mib-1 (RING-type domain-containing protein): (allele) WBPaper00000495
- vab-1 (Ephrin receptor 1): (allele) WBPaper00035407
- T08G5.1 (Titin): (allele) WBPaper00041036
- fog-1 (RRM domain-containing protein): (allele) WBPaper00001075
- rsr-1 (PWI domain-containing protein): (RNAi) WBPaper00005023
- spe-8 (Spermatocyte protein spe-8): (allele) WBPaper00001075
- fer-7: (allele) WBPaper00001075
- rsp-1 (putative splicing factor, arginine/serine-rich 1): (RNAi) WBPaper00005023; (RNAi) WBPaper00004261
- stam-1 (Signal transducing adapter molecule 1): (allele) WBPaper00030801
- spe-11 (Spermatocyte protein spe-11): (allele) WBPaper00001075
- emb-30 (Abnormal embryogenesis protein 30): (allele) WBPaper00029006
- fer-6: (allele) WBPaper00000495; (allele) WBPaper00001075

Identifier: WBPhenotype:0000357
Parent terms: is a egg laying variant
